# VAX1

Organism: Homo sapiens
Source: Enrichr library Enrichr Submissions TF-Gene Coocurrence
Set type: genes that most often occur with a transcription factor in gene lists submitted by users
Resource: http://amp.pharm.mssm.edu/Enrichr

Genes (299):
ADCYAP1, ALDH1A2, ALX1, ALX3, ALX4, ANK1, ARX, ASCL1, ATF3, AURKB, BARHL1, BARHL2, BARX1, BARX2, BCL11A, BCL11B, BDNF, BHLHE22, BMP4, BMP7, C1QL1, CACNA1A, CACNA1E, CADPS2, CASZ1,
CBLN1, CDK5R2, CDX2, CELF4, CELSR1, CHD6, COL2A1, CUX2, CYP26A1, CYP26B1, DBX1, DIO3, DLC1, DLGAP2, DLX1, DLX2, DLX3, DLX5, DLX6, DMRT1, DMRT2, DMRT3, DMRTA2, DPP6, EBF1,
EBF2, EBF3, EGR2, EGR3, ELAVL2, EMX1, EMX2, EN1, EN2, EOMES, ESR1, ESRRG, EVX1, EVX2, EYA4, FBN2, FEV, FEZF1, FEZF2, FGF8, FGFR2, FLI1, FLRT2, FOXA1, FOXA2,
FOXB1, FOXC1, FOXC2, FOXD1, FOXD2, FOXD3, FOXF1, FOXF2, FOXG1, FOXP2, FOXQ1, GAD1, GAD2, GATA2, GATA3, GATA4, GATA5, GATA6, GBX2, GDF6, GDNF, GFI1, GFRA1, GLI3, GRID1,
GRIK3, GSC, GSX1, GSX2, HAND1, HAND2, HHAT, HLX, HMX1, HMX2, HMX3, HOXA10, HOXA13, HOXA7, HOXA9, HOXB13, HOXB3, HOXB6, HOXC10, HOXC11, HOXC13, HOXC4, HOXC6, HOXC8, HOXD10,
HOXD11, HOXD12, HOXD13, HOXD3, HOXD8, HOXD9, IGF2, IGF2BP1, INSM1, IRX1, IRX2, IRX3, IRX4, IRX5, ISL1, ISL2, KIF26B, KLF4, LBX1, LEF1, LHFPL3, LHX1, LHX2, LHX3, LHX5,
LHX6, LHX8, LHX9, LMX1A, LMX1B, LPAR1, MAFB, MECOM, MEIS1, MEIS2, MKX, MNX1, MRTFA, MSX1, MSX2, NCOA3, NEFL, NEUROD1, NEUROD2, NEUROG1, NEUROG2, NFATC1, NFIA, NFIX, NKX21,
NKX22, NKX23, NKX25, NKX32, NKX61, NKX62, NPPC, NPTX1, NPTX2, NR2E1, NR2F1, NR2F2, NR4A2, NR5A1, NR5A2, NRN1, NTN1, NXPH1, OLIG1, OLIG2, OLIG3, ONECUT1, ONECUT2, OPCML, OSER1,
OSR2, OTP, OTX1, OTX2, PAX1, PAX2, PAX3, PAX5, PAX6, PAX7, PAX9, PCDH8, PDGFRA, PDX1, PHOX2B, PITX1, PITX2, POU3F1, POU3F2, POU3F3, POU4F1, POU4F2, PRDM1, PRDM13, PRDM16,
PRDM6, PRG2, PROX1, PRRX1, PTF1A, PTP4A3, PTPRN2, PXDN, RAX, RBFOX1, RFX4, ROBO3, RUNX1, RUNX3, SALL1, SALL3, SATB2, SFRP1, SFRP2, SHH, SHOX2, SIM1, SIM2, SIX1, SIX2,
SIX3, SIX6, SLC32A1, SLC6A2, SLIT1, SLIT2, SOX1, SOX11, SOX17, SOX2, SOX21, SOX3, SOX5, SOX6, SOX9, SP8, SP9, SRCIN1, SYT6, TAC1, TAL1, TBR1, TBX1, TBX15, TBX18,
TBX2, TBX3, TBX4, TBX5, TBXT, TCF7L2, TFAP2A, TFAP2B, TFAP2C, TINAGL1, TLX1, TLX3, TRPM2, TWIST1, UNCX, VAX2, VSX2, WNT10A, WNT5A, WT1, ZIC1, ZIC2, ZIC4, ZIC5
